Echovirus E9 full_polyprotein 1..2203
Homo sapiens, Enrichr library Virus-Host PPI P-HIPSTer 2020

Set type: human proteins that interact, or are predicted to interact, with a virus or viral protein
Resource: http://phipster.org/

Genes (130):
APOH APP ARHGEF11 ARHGEF4 ATM ATP1B1 B2M BAG3 BRCA1 C1R C1S C2 C3 C4BPA C4BPB C6 CBX3 CBX5 CD101 CD46 CD55 CD8A CD8B CDK2 CFB
CFH CFHR1 CFHR2 CFHR3 CFHR4 CFHR5 CMAS CR2 CSMD1 CSMD2 CSMD3 CSNK2A1 CSNK2A2 CTNNB1 CUL1 CUL4B DAAM1 DIAPH1 DIDO1 EGFR EIF2A EIF2AK2 ELAVL1 ENAH EP300
ESR1 EVL EZR F13B F2 FASLG FBLN7 FBXO11 FMNL1 FN1 GABBR1 GRB2 GSK3B HLA-DMA HP ICAM1 ICAM2 ITGA4 ITSN1 KIR3DS1 LILRB1 LILRB2 MAP3K2 MASP2 MDM2
MEX3C NMT1 NOTCH1 NPM1 PAPPA2 PDE4D PFAS RAD23B SELE SELL SELP SEZ6 SEZ6L SEZ6L2 SFN SH2B2 SMURF1 SOS2 SQSTM1 SRC SRPK2 SRPX STAT1 STAT3 SUMO1
SUMO2 SUSD4 SVEP1 TARS1 TERF1 TERF2 TP53 TPO TRIB3 TRIM28 TTN TUBA1A TUBA1B TUBA1C TUBA4A TUBB TUBB4B UBC UBD VARS1 VCAM1 VCAN VSTM2B WASF1 YWHAB
YWHAE YWHAG YWHAH YWHAQ YWHAZ
